# immunoglobulin binding

Organism: Canis lupus familiaris
Source: Gene Ontology annotations
Aspect: molecular function
Evidence codes: IEA electronic annotation; ISS sequence or structural similarity

Binding to an immunoglobulin.

Genes annotated directly (1):
- VWF (von Willebrand factor): enables, IEA; ISS

Further genes annotated to more specific terms (12):
- C1QA (complement C1q A chain)
- C1QC (complement C1q C chain)
- FCER1A (Fc epsilon receptor Ia)
- FCER1G (Fc epsilon receptor Ig)
- FCER2 (Fc epsilon receptor II)
- FCGR1A (Fc fragment of IgG receptor Ia)
- FCGR2B (Fc fragment of IgG receptor IIb)
- FCGRT (Fc gamma receptor and transporter)
- JCHAIN (joining chain of multimeric IgA and IgM)
- LGALS3 (galectin 3)
- LOC119874625 (prolactin-inducible protein homolog)
- PIGR (polymeric immunoglobulin receptor)

Identifier: GO:0019865
Parent terms: is a protein-containing complex binding
Child terms with annotated genes: polymeric immunoglobulin binding (1); IgM binding (2); IgA binding (1); IgE binding (4); IgG binding (7)
